Gene list: Fosinopril
Species: Homo sapiens
Database: Harmonizome dataset CTD Gene-Chemical Interactions
Description: A phosphinate ester-containing N-acyl derivative of (4S)-cyclohexyl-L-proline. It is used for the treatment of hypertension and heart failure. A pro-drug, it is hydrolysed in vivo to the corresponding phosphininc acid, fosinoprilat, which is the active metabolite. (Chemical Entities of Biological Interest Ontology, CHEBI_5163)
Link: http://ctdbase.org/detail.go?type=chem&acc=D017328
Set type: chemical
Association: gene-chemical associations by manual literature curation
Measurement: association by literature curation

Genes (8):
ABCC1 ABCC2 AGT NOS3 PDE1A PDE1C SLC15A1 SLC15A2
